Gene list: microtubule severing
Species: Homo sapiens
Database: Harmonizome dataset GO Biological Process Annotations 2015
Description: The process in which a microtubule is broken down into smaller segments. (Gene Ontology, GO_0051013)
Link: http://amigo.geneontology.org/amigo/term/GO:0051013
Set type: biological process

Genes (7):
KATNA1 KATNAL1 KATNAL2 KATNB1 LZTS2 SPAST TTLL6
